Organism: Mus musculus
Source: Alliance of Genome Resources curated wild-type expression
Aspect: anatomical structure

Genes expressed here (2):
- Runx1 (runt related transcription factor 1): (TS27, knock-in reporter) PMID:12811823
- Ucma (upper zone of growth plate and cartilage matrix associated): (TS28, knock-in reporter) PMID:22155508

Structure: vertebral column
Identifier: EMAPA:35919
Parent terms: part of axial skeleton
